Organism: Homo sapiens
Source: Harmonizome dataset DISEASES Text-mining Gene-Disease Association Evidence Scores
Set type: disease
Association: gene-disease associations from automated text-mining of biomedical literature
Measurement: association by text-mining

Genes (12):
ERCC5, SCG5, PRCC, SRMS, CRP, TFE3, CD68, PTPRC, CPN1, LYZ, CCL2, SMUG1

Gene list: xanthogranulomatous pyelonephritis
